Organism: Macaca mulatta
Source: Gene Ontology annotations
Aspect: biological process
Evidence codes: IBA biological aspect of ancestor; IEA electronic annotation

Genes annotated directly: involved in, IBA; IEA (88):
- A0A5F7ZPW1
- A0A5F7ZCL5
- A0A5F8AQ09
- A0A5F8AID0
- A0A5F8APP5
- A0A5F7ZQ74
- A0A5F8A558
- A0A5F8A9S7
- A0A5F8A2Y6
- A0A5F7ZRE2
- A0A5F8ASW7
- A0A5F7ZSL0
- A0A5F7ZX33
- A0A5F8AMH6
- A0A5F7ZD40
- A0A5F8AH20
- A0A5F7ZTN5
- A0A5F8AMU8
- A0A5F7ZE46
- A0A5F7ZPB2
- A0A5F8AR38
- A0A5F8A1V3
- A0A5F8A6X0
- A0A5F8AHF3
- A0A5F8AAJ7
- A0A5F7ZBQ7
- A0A5F7Z7Q5
- A0A5F8A0M7
- A0A5F7ZV33
- A0A5F8ATX1
- A0A5F7ZIT5
- A0A5F8AHM0
- A0A5F7ZXV7
- A0A5F7ZWX8
- A0A5F8AA13
- A0A5F8A9J6
- A0A5F8A7I8
- A0A5F8A669
- A0A5F8AFX7
- A0A5F8A564
- A0A5F7ZSE8
- A0A5F8A6I0
- A0A5F8ACV0
- A0A5F7ZGK3
- A0A5F7ZJL8
- A0A5F7ZJF3
- A0A5F8A4K7
- A0A5F8ASN0
- A0A5F8A6A3
- A0A5F8AEC6
- A0A5F7ZCQ5
- A0A5F8A2C5
- A0A5F7ZCV5
- A0A5F8A5T6
- A0A5F8AAT9
- A0A5F7ZMK5
- A0A5F8ADK9
- A0A5F8AIF4
- A0A5F7ZTN1
- A0A5F8AM35
- A0A5F8AJ13
- A0A5F8AA36
- A0A5F7ZZL1
- A0A5F7ZPV9
- A0A5F7ZH51
- A0A5F8A4L6
- A0A5F7ZFX2
- A0A5F7ZKR3
- A0A5F8ALX8
- A0A5F8AC30
- A0A5F7ZUY3
- A0A5F8AHM8
- A0A5F8A293
- A0A5F7ZJ30
- A0A5F8AHR8
- A0A5F8A688
- A0A5F8ACK7
- A0A5F7ZCK5
- A0A5F7ZFH1
- A0A5F8AS79
- A0A5F7ZKA6
- A0A5F8A7U1
- A0A5F8A4J4
- A0A5F7ZN14
- A0A5F8A3K4
- A0A5F8AEP4
- A0A5F8AF53
- A0A5F8AHJ0

Genes annotated directly: involved in, IBA (9):
- A0A5F7ZBJ7
- A0A5F7ZHX7
- A0A5F7ZVC2
- A0A5F7ZZL3
- A0A5F8A8U6
- A0A5F8AD87
- A0A5F8AEN6
- A0A5F8AHN5
- L1TD1 (LINE1 type transposase domain containing 1)

GO term: retrotransposition
A type of transposition in which a transposable element (transposon) copies and pastes itself into a different genomic location by transcription and convertsion of the transcribed RNA back into DNA through reverse transcription.
Identifier: GO:0032197
Synonyms: Class I transposition; retrotransposon transposition; RNA-mediated transposition; transposition via RNA intermediate; transposition, RNA-mediated
Parent terms: is a transposition
